Gene set: cep120
Organism: Homo sapiens
Source: Harmonizome dataset GeneRIF Biological Term Annotations
Set type: biological term
Association: gene-biological term associations from literature-supported statements describing functions of genes
Measurement: association by literature curation
centrosomal protein 120kDa. This gene encodes a protein that functions in the microtubule-dependent coupling of the nucleus and the centrosome. A similar protein in mouse plays a role in both interkinetic nuclear migration, which is a characteristic pattern of nuclear movement in neural progenitors, and in neural progenitor self-renewal. Mutations in this gene are predicted to result in neurogenic defects. Alternative splicing results in multiple transcript variants. [provided by RefSeq, Oct 2009] (NCBI Entrez Gene Database, 153241)

Genes (3):
CPAP, CEP120, SPICE1
